Organism: Pseudomonas aeruginosa PAO1
Source: Gene Ontology annotations
Aspect: biological process
Evidence codes: IBA biological aspect of ancestor; IDA direct assay; IEA electronic annotation

Genes annotated directly (3):
- ftsH (cell division protein FtsH): involved in, IBA; IEA
- hslV (ATP-dependent protease peptidase subunit): involved in, IEA; IBA
- PA0572 (hypothetical protein): involved in, IDA PMID:22309196

Genes annotated directly: involved in, IBA (5):
- PA0277 (hypothetical protein)
- clpX (ATP-dependent protease ATP-binding subunit ClpX)
- hslU (ATP-dependent protease ATP-binding subunit HslU)
- PA1005 (hypothetical protein)
- PA5047 (hypothetical protein)

Genes annotated directly: involved in, IEA (7):
aat PA2621 PA4576 PA1733 lon PA2618 PA0779

Further genes annotated to more specific terms (9):
algG, clpP1, nosD, PA0924, PA1115, PA2189, PA3326, PA4632, PA4672

GO term: protein catabolic process
The chemical reactions and pathways resulting in the breakdown of a protein by the destruction of the native, active configuration, with or without the hydrolysis of peptide bonds.
Identifier: GO:0030163
Synonyms: cellular protein breakdown; cellular protein catabolic process; cellular protein catabolism; cellular protein degradation; protein breakdown; protein catabolism
Parent terms: is a macromolecule catabolic process; is a protein metabolic process
Child terms with annotated genes: protein quality control for misfolded or incompletely synthesized proteins (7); glycoprotein catabolic process (2); proteasomal protein catabolic process (4); modification-dependent protein catabolic process (3)
